Gene list: midbrain hindbrain boundary neural plate
Species: Danio rerio
Database: FishEnrichr library Phenotype GeneRIF Predicted zscore
Set type: genes predicted for the term from their co-expression with genes already linked to it

Genes (108):
actl6a, ajuba, akap12b, alcamb, apela, aplnrb, arf1, bmp2b, bms1, ccnd1, cdkn1ca, cdx4, cemip2, cers2b, chd7, ctcf, cyp26a1, cyp2aa9, dbx1b, ddx27, ddx39ab, dkc1, dla, dld, dvl2,
elavl1a, esco2, etv4, ewsr1a, ezh2, fbl, fgf3, fgfr1a, foxi1, fzd7a, gar1, gli2b, gpc4, greb1, grhl3, gsc, gspt1l, hcfc1a, hdac1, her1, her11, her5, her8a, hes3, hes6,
hoxb1a, hoxd4a, hspb1, id1, igf2bp1, irx7, klf17, lama1, lamb1a, lfng, lft1, meis3, metap2b, mxtx2, myf5, ncaph, nog1, nop10, nucleolin, nusap1, olig4, otx2a, panx1a, pes1, pnn,
prim1, ptch2, rac1a, racgap1, rad21a, rarab, rax, rbmx, ror2, ruvbl2, ryk, sae1, sall4, sec31a, selenoh, sfrp1a, smarca4a, smarcc1a, smo, snai1a, snu13b, sox11a, sox11b, ssrp1a, tdgf1,
ttk, vangl2, vox, wnt11, wnt5b, yap1, ybx1, znf503
